# positive regulation of ephrin receptor signaling pathway

Organism: Rattus norvegicus
Source: Gene Ontology annotations
Aspect: biological process
Evidence codes: ISO sequence orthology

Any process that activates or increases the frequency, rate or extent of ephrin receptor signaling pathway.

Genes annotated directly (1):
- Rbpj (recombination signal binding protein for immunoglobulin kappa J region): involved in, ISO

Identifier: GO:1901189
Synonyms: activation of Eph receptor signaling pathway; activation of Eph receptor signalling pathway; positive regulation of Eph receptor signaling pathway; positive regulation of Eph receptor signalling pathway; up regulation of Eph receptor signaling pathway; up regulation of Eph receptor signalling pathway
Parent terms: is a positive regulation of signal transduction; is a regulation of ephrin receptor signaling pathway
Regulates: positively regulates ephrin receptor signaling pathway
